GO term: inosine catabolic process
Species: Bos taurus
Database: Gene Ontology annotations
Description: The chemical reactions and pathways resulting in the breakdown of inosine, hypoxanthine riboside, a nucleoside found free but not in combination in nucleic acids except in the anticodons of some tRNAs.
Identifier: GO:0006148
Synonyms: inosine breakdown; inosine catabolism; inosine degradation
Parent terms: is a inosine metabolic process; is a purine ribonucleoside catabolic process
Aspect: biological process
Evidence codes: IBA biological aspect of ancestor; IEA electronic annotation

Genes annotated directly (3):
- URAD (ureidoimidazoline (2-oxo-4-hydroxy-4-carboxy-5-) decarboxylase): involved in, IEA
- LOC790312 (purine nucleoside phosphorylase): involved in, IBA
- PNP (purine nucleoside phosphorylase): involved in, IBA
